Gene list: regulation of neurotrophin trk receptor signaling pathway
Species: Homo sapiens
Database: Harmonizome dataset GO Biological Process Annotations
Description: Any process that modulates the frequency, rate or extent of the neurotrophin TRK receptor signaling pathway. (Gene Ontology, GO_0051386)
Link: http://amigo.geneontology.org/amigo/term/GO:0051386
Set type: biological process
Association: gene-biological process associations from curated gene annotations
Measurement: association by literature curation

Genes (7):
- AGT (angiotensinogen)
- AGTR2 (angiotensin II receptor type 2)
- NGF (nerve growth factor)
- SLC9A6 (solute carrier family 9 member A6)
- SPRY1 (sprouty RTK signaling antagonist 1)
- SPRY2 (sprouty RTK signaling antagonist 2)
- ULK1 (unc-51 like autophagy activating kinase 1)
